Organism: Homo sapiens
Source: miEAA, miRPathDB Reactome mature

microRNAs (8):
- hsa-let-7e-5p
- hsa-miR-193b-3p
- hsa-miR-24-3p
- hsa-miR-3945
- hsa-miR-4253
- hsa-miR-6823-3p
- hsa-miR-6862-5p
- hsa-miR-888-3p

microRNA set: Removal of the Flap Intermediate
